Metastases To Adrenals
Homo sapiens, Harmonizome dataset DisGeNET Gene-Disease Associations

Link: https://www.disgenet.org/browser/0/1/0/C0854178
Set type: disease
Association: gene-disease associations curated from genetic association studies
Measurement: genetic association by data aggregation from genome-wide association and other genetic association studies

Genes (7):
DCAF6, EGFR, KRAS, LHX1, MIP, PIK3CA, SMUG1
